Organism: Homo sapiens
Source: DGIdb

Targets (5):
- CSF1R (colony stimulating factor 1 receptor): inhibitor; GuideToPharmacology
- FLT4 (fms related receptor tyrosine kinase 4): inhibitor; GuideToPharmacology
- MTOR (mechanistic target of rapamycin kinase): inhibitor; CancerCommons, ChEMBL, GuideToPharmacology, TTD
- PIK3CA (phosphatidylinositol-4,5-bisphosphate 3-kinase catalytic subunit alpha): JAX-CKB
- PTEN (phosphatase and tensin homolog): JAX-CKB

Compound: ONATASERTIB
